phenylalanine 4-monooxygenase activity
Caenorhabditis elegans, Gene Ontology annotations

Catalysis of the reaction: L-phenylalanine + tetrahydrobiopterin + O2 = L-tyrosine + 4-alpha-hydroxytetrahydrobiopterin.

Identifier: GO:0004505
Synonyms: phenylalanine hydroxylase activity
Parent terms: is a oxidoreductase activity, acting on paired donors, with incorporation or reduction of molecular oxygen, reduced pteridine as one donor, and incorporation of one atom of oxygen
Aspect: molecular function
Evidence codes: EXP inferred from experiment; IBA biological aspect of ancestor; IDA direct assay; IEA electronic annotation

Genes annotated directly (1):
- pah-1 (Phenylalanine-4-hydroxylase): enables, EXP PMID:10928216; IDA PMID:18460651; IDA PMID:20480196; IEA; 1 more
